Disease: hereditary Wilms' tumor
Species: Xenopus laevis
Database: Alliance of Genome Resources disease annotations
Description: A nephroblastoma that results in either bilateral disease or a family history of Wilms' tumour.
Identifier: DOID:5183
Synonyms: hereditary Wilms' tumour; WT1
Parent terms: is a nephroblastoma
Evidence codes: IEA electronic annotation

Associated genes (2):
- trim28.L (tripartite motif containing 28 L homeolog): implicated via orthology, IEA based on TRIM28 (Hsa)
- trim28.S (tripartite motif containing 28 S homeolog): implicated via orthology, IEA based on TRIM28 (Hsa)
